Compound: NSC-95397
Species: Homo sapiens
Database: DGIdb

Targets (50):
- ALDH1A1 (aldehyde dehydrogenase 1 family member A1): DTC
- APAF1 (apoptotic peptidase activating factor 1): DTC
- APOBEC3G (apolipoprotein B mRNA editing enzyme catalytic subunit 3G): DTC
- ATG4B (autophagy related 4B cysteine peptidase): DTC
- ATXN2 (ataxin 2): DTC
- BLM (BLM RecQ like helicase): DTC
- CASP1 (caspase 1): DTC
- CBX1 (chromobox 1): DTC
- CYP1A2 (cytochrome P450 family 1 subfamily A member 2): DTC
- CYP2C19 (cytochrome P450 family 2 subfamily C member 19): DTC
- CYP2C9 (cytochrome P450 family 2 subfamily C member 9): DTC
- CYP2D6 (cytochrome P450 family 2 subfamily D member 6 (gene/pseudogene)): DTC
- CYP3A4 (cytochrome P450 family 3 subfamily A member 4): DTC
- DRD1 (dopamine receptor D1): DTC
- EHMT2 (euchromatic histone lysine methyltransferase 2): DTC
- ERG (ETS transcription factor ERG): DTC
- EYA2 (EYA transcriptional coactivator and phosphatase 2): DTC
- GALK1 (galactokinase 1): DTC
- GAPDH (glyceraldehyde-3-phosphate dehydrogenase): DTC
- GMNN (geminin DNA replication inhibitor): DTC
- GNAS (GNAS complex locus): DTC
- HKDC1 (hexokinase domain containing 1): DTC
- HPGD (15-hydroxyprostaglandin dehydrogenase): DTC
- HSD17B10 (hydroxysteroid 17-beta dehydrogenase 10): DTC
- KDM4A (lysine demethylase 4A): DTC
- KMT2A (lysine methyltransferase 2A): DTC
- LHCGR (luteinizing hormone/choriogonadotropin receptor): DTC
- MAPK1 (mitogen-activated protein kinase 1): DTC
- MAPT (microtubule associated protein tau): DTC
- MBNL1 (muscleblind like splicing regulator 1): DTC
- MEN1 (menin 1): DTC
- MTOR (mechanistic target of rapamycin kinase): DTC
- NFE2L2 (NFE2 like bZIP transcription factor 2): DTC
- NPSR1 (neuropeptide S receptor 1): DTC
- PLK1 (polo like kinase 1): DTC
- POLH (DNA polymerase eta): DTC
- POLI (DNA polymerase iota): DTC
- RACGAP1 (Rac GTPase activating protein 1): DTC
- RGS4 (regulator of G protein signaling 4): DTC
- SMAD3 (SMAD family member 3): DTC
- STAT6 (signal transducer and activator of transcription 6): DTC
- TARDBP (TAR DNA binding protein): DTC
- THPO (thrombopoietin): DTC
- THRB (thyroid hormone receptor beta): DTC
- TLR9 (toll like receptor 9): DTC
- TP53 (tumor protein p53): DTC
- TSHR (thyroid stimulating hormone receptor): DTC
- USP1 (ubiquitin specific peptidase 1): DTC
- VDR (vitamin D receptor): DTC
- WRN (WRN RecQ like helicase): DTC
